Gene list: regulation of transcription by RNA polymerase II
Species: Danio rerio
Database: FishEnrichr library Phenotype GeneRIF Predicted zscore
Set type: genes predicted for the term from their co-expression with genes already linked to it

Genes (133):
- nucleolin (nucleolin multifunctional protein)
- slc43a1a (solute carrier family 43 member 1a)
- etv4 (ETS variant transcription factor 4)
- wnt8a (wingless-type MMTV integration site family, member 8a)
- aurka (aurora kinase A)
- bmb (brambleberry)
- ncaph (non-SMC condensin I complex, subunit H)
- ruvbl1 (RuvB-like AAA ATPase 1)
- asb11 (ankyrin repeat and SOCS box containing 11)
- tnpo2a (transportin 2a)
- uhrf1 (ubiquitin-like with PHD and ring finger domains 1)
- vgll4l (vestigial like 4 like)
- mylipa (myosin regulatory light chain interacting protein a)
- dhx16 (DEAH-box helicase 16)
- snu13b (SNU13 homolog, small nuclear ribonucleoprotein b (U4/U6.U5))
- foxi1 (forkhead box i1)
- rrm2 (ribonucleotide reductase M2 polypeptide)
- cfdp1 (chromatin remodeling protein CFDP1)
- rbpja (recombination signal binding protein for immunoglobulin kappa J region a)
- sp1 (sp1 transcription factor)
- atp2b1a (ATPase plasma membrane Ca2+ transporting 1a)
- jmjd6 (jumonji domain containing 6, arginine demethylase and lysine hydroxylase)
- epcam (epithelial cell adhesion molecule)
- arf5 (ADP-ribosylation factor 5)
- cdc25b (cell division cycle 25B)
- epb41l5 (erythrocyte membrane protein band 4.1 like 5)
- irag2 (inositol 1,4,5-triphosphate receptor associated 2)
- akap12b (A-kinase anchoring protein 12b)
- ninl (ninein-like)
- bmp15 (bone morphogenetic protein 15)
- chd7 (chromodomain helicase DNA binding protein 7)
- vangl2 (VANGL planar cell polarity protein 2)
- nusap1 (nucleolar and spindle associated protein 1)
- pou5f3 (POU domain, class 5, transcription factor 3)
- tmprss4a (transmembrane serine protease 4a)
- mapk14a (mitogen-activated protein kinase 14a)
- ssrp1a (structure specific recognition protein 1a)
- aspm (assembly factor for spindle microtubules)
- bms1 (BMS1 ribosome biogenesis factor)
- sall4 (spalt-like transcription factor 4)
- tbp (TATA box binding protein)
- snai1a (snail family zinc finger 1a)
- pnn (pinin, desmosome associated protein)
- top2a (DNA topoisomerase II alpha)
- ezh2 (enhancer of zeste 2 polycomb repressive complex 2 subunit)
- desi2 (desumoylating isopeptidase 2)
- cdh1 (cadherin 1, type 1, E-cadherin (epithelial))
- tbxta (T-box transcription factor Ta)
- ror2 (receptor tyrosine kinase-like orphan receptor 2)
- buc (bucky ball)
- brd2a (bromodomain containing 2a)
- tdgf1 (teratocarcinoma-derived growth factor 1)
- kif11 (kinesin family member 11)
- tbx16 (T-box transcription factor 16)
- smad5 (SMAD family member 5)
- smarca4a (SWI/SNF related BAF chromatin remodeling complex subunit ATPase 4a)
- hcfc1a (host cell factor C1a)
- elavl1a (ELAV like RNA binding protein 1a)
- gdf3 (growth differentiation factor 3)
- caprin2 (caprin family member 2)
- znf574 (zinc finger protein 574)
- sox19b (SRY-box transcription factor 19b)
- pak4 (p21 protein (Cdc42/Rac)-activated kinase 4)
- tjp3 (tight junction protein 3)
- mid1ip1l (MID1 interacting protein 1, like)
- ncapd2 (non-SMC condensin I complex, subunit D2)
- cnp (2',3'-cyclic nucleotide 3' phosphodiesterase)
- ctnna1 (catenin alpha 1)
- esco2 (establishment of sister chromatid cohesion N-acetyltransferase 2)
- rbmx (RNA binding motif protein X-linked)
- sox3 (SRY-box transcription factor 3)
- cxcr4a (C-X-C motif chemokine receptor 4a)
- mtrex (Mtr4 exosome RNA helicase)
- plk1 (polo-like kinase 1 (Drosophila))
- wnt11 (wingless-type MMTV integration site family, member 11)
- hmmr (hyaluronan mediated motility receptor)
- racgap1 (Rac GTPase activating protein 1)
- rac1a (Rac family small GTPase 1a)
- metap2b (methionyl aminopeptidase 2b)
- hells (helicase, lymphoid specific)
- mych (myelocytomatosis oncogene homolog)
- vox (ventral homeobox)
- nipblb (NIPBL cohesin loading factor b)
- rarab (retinoic acid receptor, alpha b)
- tp53 (tumor protein p53)
- cdt1 (chromatin licensing and DNA replication factor 1)
- fzd7b (frizzled class receptor 7b)
- vrtn (vertebrae development associated)
- dkc1 (dyskerin pseudouridine synthase 1)
- axin1 (axin 1)
- her1 (hairy-related 1)
- nanog (nanog homeobox)
- id1 (inhibitor of DNA binding 1, HLH protein)
- fbl (fibrillarin rRNA 2'-O-methyltransferase)
- cdk2 (cyclin dependent kinase 2)
- her5 (hairy-related 5)
- cnot8 (CCR4-NOT transcription complex, subunit 8)
- mkks (MKKS centrosomal shuttling protein)
- dvl2 (dishevelled segment polarity protein 2)
- stm (starmaker)
- sox11b (SRY-box transcription factor 11b)
- ryk (receptor like tyrosine kinase)
- bmp2b (bone morphogenetic protein 2b)
- ahctf1 (AT-hook containing transcription factor 1)
- sass6 (SAS-6 centriolar assembly protein)
- apela (apelin receptor early endogenous ligand)
- nus1 (NUS1 dehydrodolichyl diphosphate synthase subunit)
- unga (uracil DNA glycosylase a)
- ccnd1 (cyclin D1)
- slc25a25a (solute carrier family 25 member 25a)
- hdac1 (histone deacetylase 1)
- elavl2 (ELAV like RNA binding protein 2)
- smyd5 (SMYD family member 5)
- dtl (denticleless E3 ubiquitin protein ligase adapter)
- sae1 (SUMO1 activating enzyme subunit 1)
- gspt1l (G1 to S phase transition 1, like)
- kri1 (KRI1 homolog)
- prmt6 (protein arginine methyltransferase 6)
- ctnnb2 (catenin, beta 2)
- ruvbl2 (RuvB-like AAA ATPase 2)
- ttk (ttk protein kinase)
- cdc6 (cell division cycle 6 homolog (S. cerevisiae))
- noto (notochord homeobox)
- brca2 (BRCA2 DNA repair associated)
- wdr43 (WD repeat domain 43)
- med27 (mediator complex subunit 27)
- cyp11a1.1 (cytochrome P450 family 11 subfamily A member 1, tandem duplicate 1)
- ddx27 (DEAD-box helicase 27)
- ddx39ab (DExD-box helicase 39Ab)
- pwp2h (PWP2 small subunit processome component)
- acvr1l (activin A receptor, type 1 like)
- irx7 (iroquois homeobox 7)
- snw1 (SNW domain containing 1)
